Organism: Xenopus tropicalis
Source: Alliance of Genome Resources disease annotations
Evidence codes: IEA electronic annotation

Associated genes (1):
- pcsk1: implicated via orthology, IEA based on PCSK1 (Hsa)

Disease: proprotein convertase 1/3 deficiency
A syndrome characterized by severe childhood obesity, hypoadrenalism, hypogonadism, reactive hypoglycaemia, and elevated circulating levels of certain prohormones that has material basis in homozygous or compound heterozygous mutation in the PCSK1 gene on chromosome 5q15.
Identifier: DOID:0111698
Synonyms: obesity and endocrinopathy due to impaired processing of prohormones; obesity due to prohormone convertase I deficiency; obesity with impaired prohormone processing; PCI deficiency; PCSK1-RELATED CONDITION
Parent terms: is a autosomal dominant disease; is a autosomal recessive disease; is a syndrome; is a endocrine system disease; is a obesity
